guanyl nucleotide binding
Drosophila melanogaster, Gene Ontology annotations

Binding to a guanyl nucleotide, consisting of guanosine esterified with (ortho)phosphate.

Identifier: GO:0019001
Parent terms: is a purine nucleotide binding
Child terms with annotated genes: guanyl ribonucleotide binding (165)
Aspect: molecular function
Evidence codes: IDA direct assay; IEA electronic annotation

Genes annotated directly (1):
- gammaTub23C (gamma-Tubulin at 23C): enables, IDA PMID:11134079

Genes annotated directly: enables, IEA (8):
CG17760, CG30054, cta, Galphaf, Galphai, Galphao, Galphaq, Galphas

Further genes annotated to more specific terms (158):
128up, Adss, alphaTub67C, alphaTub84B, alphaTub84D, alphaTub85E, Arf1, Arf4, Arf6, Arfrp1, Arl1, Arl2, Arl4, Arl5, Arl6, Arl8, atl, awd, betaTub56D, betaTub60D, betaTub65B, betaTub85D, betaTub97EF, Cdc42, CenG1A,
CG10222, CG10628, CG10914, CG11356, CG13375, CG13390, CG1354, CG13692, CG14669, CG17141, CG17819, CG18528, CG2017, CG2656, CG30158, CG33158, CG3704, CG42260, CG42541, CG4849, CG5116, CG5160, CG6195, CG7488, CG7728,
CG7794, CG8500, CG8519, CG8641, chb, CngA, CngB, Dgp-1, dnd, Drp1, eEF1alpha1, eEF1alpha2, eEF2, eEFSec, eIF2gamma, eIF5B, eRF3, fzo, gammaTub37C, Gmppb, HBS1, kappaB-Ras, Lrrk, Marf, mEFG1,
mEFTu1, mEFTu2, mIF2, Miro, mRRF2, Mtl, Non1, Ns1, Ns2, Ns3, Ns4, Opa1, Past1, Pepck1, Pepck2, pnut, Rab1, Rab10, Rab11, Rab14, Rab18, Rab19, Rab2, Rab21, Rab23,
Rab26, Rab27, Rab3, Rab30, Rab32, Rab35, Rab39, Rab4, Rab40, Rab5, Rab6, Rab7, Rab8, Rab9, Rab9D, Rab9Db, Rab9E, Rab9Fa, Rab9Fb, RabX1, RabX2, RabX4, RabX5, RabX6, Rac1,
Rac2, RagA-B, RagC-D, Rala, Ran, Ran-like, Rap1, Rap2l, Ras64B, Ras85D, RecQ5, Rgk1, Rgk2, Rgk3, Rheb, Rho1, RhoBTB, RhoGAPp190, RhoL, RhoU, Ric, Sar1, ScsbetaG, Septin1, Septin2,
Septin4, Septin5, shi, Srp54k, SrpRalpha, Sting, Ttd14, waw
